microRNA set: RP11-679B19.2
Species: Homo sapiens
Database: miEAA, NPInter mature

microRNAs (1):
hsa-miR-361-3p
